# FOXD4L5 (forkhead box D4 like 5)

Organism: Homo sapiens
Source: ChEA3 tissue library, colon
Content: genes co-expressed with the factor in samples of this tissue

Co-expressed genes (300):
MIR9-1HG, CCDC150, XPNPEP3, POLE, PNPT1, DHODH, DDX19A, ZNF639, MED17, AP1S3, RP11-536C10.3, NAA25, TLCD5, SCAI, PACRGL, ANKLE2, TRIM72, ZNF724, LCA5L, ZGRF1, ALOX12P2, GNAI3, PGM5P2, LRRC57, SKA1,
PCSK5, ZBTB8A, EXOSC2, CFAP418, DNTTIP2, ZNF556, GEMIN6, HAP1, AL136097.1, DFFA, RP11-47I22.4, FEM1A, BLOC1S6, TMEM182, LDHBP1, ZNF431, LRRC37A9P, ZNF7, AGO3, KPNA5, MSH5, MMS22L, GRAMD4P3, NOL9, RAB36,
ZNF8, QTRT2, ZNG1E, FANCD2, TARM1, AC073065.3, RAET1E, MED12L, NEDD4, TMEM45A, GTF2H2, TBC1D8B, CFAP97D1, ASTN2, CFAP54, HHLA1, HELB, CACNA1B, TBC1D30, EDRF1, IGHVII-30-43, C15orf40, STK3, AC079753.4, TRIM41,
CHAF1B, ZNF766, PTCD2, RP4-701O16.5, ZNF543, FBXO22, ZNF121, ZNF567, SLC25A30, KIAA1328, CA5A, RPGRIP1L, TBC1D24, TONSL, ESCO2, RNFT2, ZNF519, DBF4B, ADAMTSL3, GSTO2, TAF8, TMEM212, TBC1D32, REXO1L1P, TMEM120B,
ELMOD1, ZCCHC8, ZNF778, SEPTIN7P2, RPP14, FBXL2, TRUB2, TYRO3, ZNF490, DDX55, WDR62, STXBP4, ZNF850, ACTR3B, ZNF286B, ZNF620, RP11-208P4.1, RP11-153I24.5, TRIM73, ZNF70, TUBGCP4, ZBTB8B, CDHR4, POTEI, HOGA1,
MAB21L3, NAF1, FAM74A4, NDUFAF5, USP33, SPATS2, FAM227A, AFG2A, CEP76, SOD2, TMEM145, THOC5, WDR31, BBS5, HIF1AN, TTI2, RP11-331G2.6, NME7, DLEU1, KCNJ6, RNF115, MTO1, RP11-307A17.2, DDX10, MTND2P12,
LYRM4, WDPCP, METTL16, CTD-2521M24.4, RP11-566K19.12, RPAIN, NRDE2, ARHGEF4, ANKRD18DP, ODF2L, ZNG1A, KNTC1, SVOP, ZNF544, SIM2, KICS2, RP11-10O17.1, MROH7, BOLL, MLANA, RP11-586D19.1, ZNF283, USP49, FUT8, ASB3,
TMEM192, ATG12, GABPB2, DMC1, METTL21A, FAM161A, ZCCHC4, RPS6KA5, CYP3A43, MTBP, WDR3, SLC35E3, POLR1A, ATXN3, PDE12, TAS2R4, ZBTB25, RP11-124D2.7, SLC27A5, CDH15, FBXL18, VTI1A, FUT1, FSIP2, CYP4F30P,
GINS4, CCNYL2, RP11-730A19.5, ZNF347, DDX18, KIF18B, INTS6, ZNF674, FBXW10, PCDH11Y, DNAJC10, ZNF665, TRIM16L, MDN1, C5AR2, MTAP, SLC25A21, ZNF793, SPACA9, STIL, GOLGA6L22, DUOX1, RP1L1, CENPL, BTBD19,
MYH15, LRP2BP, ZNF584, ZNF426, MORC4, FAM153CP, ZNF670-ZNF695, PDP2, AC004813.1, DNAAF1, PAPOLG, RILPL2, FAM204A, FBXO27, MYT1L, LMX1B, KIAA2012, CFAP74, MIPOL1, TERF2, ZSCAN22, MYLK3, MTPAP, DZIP3, CHRNA7,
CCDC125, RHBG, RP11-169L17.3, AF111168.1, RP11-192H23.4, VIRMA, ERCC4, FIRRM, ZNF616, IRGQ, URB1, AC110926.4, DIRAS2, ZNF695, RPAP2, ZNF506, ZNF765, GATD1, CMC2, WTIP, IMPG2, GMEB1, COA7, ZNF554, PCNX2,
MPP3, CEP78, ZNF788P, YAF2, XRCC2, HLA-V, CSPP1, RIMS2, ZNF585B, TUBD1, SFT2D2, CCDC90B, SLC60A2, RIPPLY3, KNOP1, ONECUT3, LINC02210, VASH2, AC007040.11, DNAJC5B, AL023806.1, ZNF383, DNAL1, ZNF669, ICA1L
